# mmu-miR-7058-5p

Organism: Mus musculus
Source: DIANA-TarBase v9

Targets supported by HITS-CLIP (6):
- 2900026A02Rik (RIKEN cDNA 2900026A02 gene)
- Igf2bp1 (insulin-like growth factor 2 mRNA binding protein 1)
- Lrp10 (low-density lipoprotein receptor-related protein 10)
- Nfkbia (nuclear factor of kappa light polypeptide gene enhancer in B cells inhibitor, alpha)
- Vps54 (VPS54 GARP complex subunit)
- Wnk1 (WNK lysine deficient protein kinase 1)
